Organism: Schizosaccharomyces pombe
Source: PomBase single-locus phenotype annotations

Genes whose perturbation gives this phenotype (11):
- klp2 (kinesin-14 family minus-end directed microtubule motor Klp2): klp2delta (deletion, microscopy) PMID:22264609
- dcn1 (neddylation protein Dcn1): dcn1+ (wild_type, Overexpression, microscopy) PMID:28455357
- klp6 (kinesin-8 family plus-end directed microtubule motor Klp6): klp6delta (deletion, microscopy) PMID:24239120
- alp7 (kinetochore-associated protein Alp7): alp7-LA6 (amino_acid_mutation, Not assayed or wild type, cell growth assay) PMID:25472718
- dam1 (DASH complex subunit Dam1): dam1delta (deletion, microscopy) PMID:24239120
- sim4 (kinetochore protein sim4): sim4-193 (unknown, Not assayed or wild type, microscopy) PMID:12719471
- klp5 (kinesin-8 family plus-end directed microtubule motor Klp5): klp5delta (deletion, microscopy) PMID:24239120
- mal2 (kinetochore protein mal2): mal2-1 (amino_acid_mutation, Not assayed or wild type, microscopy) PMID:12242294
- mad2 (mitotic spindle checkpoint protein Mad2): mad2delta (deletion, microscopy) PMID:28455357
- csi2 (protein Csi2): csi2delta (deletion, microscopy) PMID:25253718
- mis4 (adherin Mis4): mis4-242 (amino_acid_mutation, Not assayed or wild type, microscopy) PMID:11882285

Phenotype: long mitotic spindle during metaphase
A spindle phenotype in which the mitotic spindle is longer than normal during metaphase.
Identifier: FYPO:0004307
Synonyms: elongated mitotic spindle during metaphase; increased mitotic spindle length during metaphase; long bipolar mitotic spindle during metaphase; long mitotic spindle during metaphase during vegetative growth; long mitotic spindles during metaphase; long spindle during metaphase of mitosis
Parent terms: is a long mitotic spindle
